hsa-miR-675-3p
Homo sapiens, ENCORI (starBase), predicted sites supported by Argonaute CLIP-seq

Targets (317):
AC018523.2 AC091551.1 AC244197.3 ACLY ACTR3 ADAM10 ADGRE5 ADGRL2 ADNP AGFG1 AGPS AL096711.2 AL135905.2 AL139353.1 ALS2 AMMECR1 AMOTL1 ANKFY1 ANKRD13A ANKRD17 API5 ARHGAP42 ARHGAP5 ARHGEF12 ARL10
ARL6IP1 ARRDC3 ASH1L ATF7 ATG4A ATG5 ATL3 ATP13A3 ATRN ATXN1 ATXN3 AVL9 AZIN1 BBX BCL11A BMPR2 BPNT2 BROX BTAF1 C5 CACNA2D1 CALCOCO1 CALD1 CAMK1 CAMLG
CCNT2 CD59 CDH11 CDH13 CDK13 CDK19 CDK6 CHD7 CHEK1 CHMP4B CNOT6L COPB1 CPOX CREB1 CREBL2 CREBRF CSRNP3 CST3 CTTNBP2 CUL3 CYLD DDI2 DDX3X DFFA DNAJB9
DNAJC10 DNAJC21 DVL3 DYNC1I2 EBAG9 EIF5 ELF1 ELK4 ELOVL6 EPS15 ERRFI1 ETF1 EXOC5 EXPH5 EXTL3 FAM241A FMR1 FNBP4 FNDC3A FNDC3B FOXP1 FRAT2 FRS2 FUT4 GAB1
GABPA GABRB3 GALNT1 GALNT3 GLCCI1 GNAQ GNG5 GNPTAB GOLIM4 GRAMD1B GSDME GSPT1 HACD3 HEATR5A HHIP HINT1 HIPK3 HIRIP3 HMGXB4 HNRNPH2 HOOK1 HOXA11 IDS IFNGR1 IGF1R
IKZF2 INHBA INTS6 IQGAP1 ISCA1 ITGAV JAK2 JAM3 JCAD KCMF1 KIAA0408 KIAA1143 KITLG KLF3 KMT2E LARP4B LIN7C LPP LUC7L3 MAP4K3 MBNL2 MDFIC MEF2A MEF2C MGAT4A
MIB1 MIGA1 MITF MKLN1 MLLT3 MN1 MRPL35 MTAP MTREX MYBL1 MYO5A MYO5B N4BP2L1 NAP1L5 NCOA2 NECAB1 NFAT5 NIPA1 NRIP1 NRXN1 NSD3 NTRK3 NUFIP2 NUP42 NUP58
ONECUT2 OSBPL8 OST4 PABIR1 PAPSS2 PARVA PBX3 PCMTD1 PCNP PCNX4 PDE6D PDS5B PGK1 PHF12 PICALM PIK3C2A PLCXD3 PLPP3 PNN PNRC1 PPM1B PPP1R15B PPP1R26 PPP2R5C PPP4R2
PPP4R3A PPWD1 PRICKLE3 PRKAB2 PRNP PRPF40A PRSS23 PSMD12 PTBP3 PTP4A1 PURA PYGO1 RAB5A RAP2C RBAK RBM12 RBM27 RDH10 REL RIMKLB RNF11 ROCK2 RPL36A-HNRNPH2 RPS20 SAMD9
SAR1B SARAF SCARA3 SCN8A SCN9A SCRN1 SDE2 SESN3 SESTD1 SLC25A40 SLC30A1 SLC44A1 SLC66A3 SLC7A2 SLK SMAD4 SMCHD1 SMURF2 SNAPC3 SNX13 SNX4 SOCS5 SPIN4 SPOPL SRSF2
STAG1 STAM2 STAT1 STEAP2 STK39 SUCO SYNJ1 TAOK1 TBC1D4 TBC1D9B TBL1XR1 TBX15 TCEAL4 TCF12 TCF7L2 TFAM TFRC THBS1 TIMMDC1 TMED10 TMED2 TMED5 TMEM123 TMEM170B TMEM196
TMEM245 TMEM248 TMPO TOMM40L TRAPPC8 TSNAX TTC3 UBE2V2 UBFD1 UBN2 UBR3 UBXN2B UGT8 UHMK1 USF3 VAPB VCAN VPS13B WDR12 XPR1 YAF2 ZBTB10 ZFAND5 ZFP36L1 ZFX
ZHX1 ZIC2 ZNF155 ZNF226 ZNF24 ZNF268 ZNF300 ZNF333 ZNF417 ZNF451 ZNF493 ZNF561 ZNF585B ZNF586 ZNF704 ZNF711 ZNF813
